NON RARE IN EUROPE: Partial color blindness, protan type ORPHA:319691
Homo sapiens, Enrichr library Orphanet Augmented 2021

Set type: genes associated with a disease
Resource: http://www.orphadata.org/

Genes (101):
- RP1L1 (RP1 like 1)
- AF165138
- PCARE (photoreceptor cilium actin regulator)
- SAMD7 (sterile alpha motif domain containing 7)
- KCNV2 (potassium voltage-gated channel modifier subfamily V member 2)
- GUCY2F (guanylate cyclase 2F, retinal)
- RLBP1 (retinaldehyde binding protein 1)
- VSX2 (visual system homeobox 2)
- C7orf33 (chromosome 7 open reading frame 33)
- TMEM244 (transmembrane protein 244)
- LACTBL1 (lactamase beta like 1)
- CABP2 (calcium binding protein 2)
- RHO (rhodopsin)
- LRIT1 (leucine rich repeat, Ig-like and transmembrane domains 1)
- GNAT2 (G protein subunit alpha transducin 2)
- RCVRN (recoverin)
- FAM231C
- GUCA1A (guanylate cyclase activator 1A)
- UBTFL2 (UBTF like 2 (pseudogene))
- OR7E11P (olfactory receptor family 7 subfamily E member 11 pseudogene)
- CNGB1 (cyclic nucleotide gated channel subunit beta 1)
- FIMP1 (fertilization-influencing membrane protein 1)
- IMPG2 (interphotoreceptor matrix proteoglycan 2)
- RDH8 (retinol dehydrogenase 8)
- RRH (retinal pigment epithelium-derived rhodopsin homolog)
- NEUROD4 (neuronal differentiation 4)
- AC019185
- GUCA1C (guanylate cyclase activator 1C)
- BSPH1 (binder of sperm protein homolog 1)
- GABRR3 (gamma-aminobutyric acid type A receptor subunit rho3)
- GJA10 (gap junction protein alpha 10)
- NPVF (neuropeptide VF precursor)
- OR5P3 (olfactory receptor family 5 subfamily P member 3)
- RS1 (retinoschisin 1)
- CPLX4 (complexin 4)
- ASH2LP1 (ASH2L pseudogene 1)
- GABRR1 (gamma-aminobutyric acid type A receptor subunit rho1)
- OR5P1P (olfactory receptor family 5 subfamily P member 1 pseudogene)
- MIOXP1 (myo-inositol oxygenase pseudogene 1)
- SNRPCP1 (small nuclear ribonucleoprotein polypeptide C pseudogene 1)
- RPS27P25 (ribosomal protein S27 pseudogene 25)
- OR7E28P (olfactory receptor family 7 subfamily E member 28 pseudogene)
- TFAP2D (transcription factor AP-2 delta)
- OR2T12 (olfactory receptor family 2 subfamily T member 12)
- PRL (prolactin)
- NRL (neural retina leucine zipper)
- ABCA4 (ATP binding cassette subfamily A member 4)
- CABP5 (calcium binding protein 5)
- TRPM1 (transient receptor potential cation channel subfamily M member 1)
- DEFB119 (defensin beta 119)
- ELSPBP1 (epididymal sperm binding protein 1)
- PGGT1BP1 (protein geranylgeranyltransferase type I subunit beta pseudogene 1)
- PRR21 (proline rich 21)
- PDC (phosducin)
- AIPL1 (AIP like 1 HSP90 co-chaperone)
- OR11H2 (olfactory receptor family 11 subfamily H member 2)
- GNAT1 (G protein subunit alpha transducin 1)
- OR2M5 (olfactory receptor family 2 subfamily M member 5)
- PSKH2 (protein serine kinase H2)
- OPN1LW (opsin 1, long wave sensitive)
- OPN1MW2 (opsin 1, medium wave sensitive 2)
- FABP12 (fatty acid binding protein 12)
- FAM90A9 (family with sequence similarity 90 member A9)
- FIGLA (folliculogenesis specific bHLH transcription factor)
- KRT18P6 (keratin 18 pseudogene 6)
- CRYAA (crystallin alpha A)
- RD3L (RD3 like)
- CACNA1F (calcium voltage-gated channel subunit alpha1 F)
- IMPG1 (interphotoreceptor matrix proteoglycan 1)
- GRK1 (G protein-coupled receptor kinase 1)
- SAP18P2 (SAP18 pseudogene 2)
- OR1L1 (olfactory receptor family 1 subfamily L member 1)
- ANKRD33 (ankyrin repeat domain 33)
- OPN1MW (opsin 1, medium wave sensitive)
- OR2T7 (olfactory receptor family 2 subfamily T member 7 (gene/pseudogene))
- OPN1MW3 (opsin 1, medium wave sensitive 3)
- ZPBP (zona pellucida binding protein)
- ARR3 (arrestin 3)
- FAM47C (family with sequence similarity 47 member C)
- GUCY2D (guanylate cyclase 2D, retinal)
- TMEM215 (transmembrane protein 215)
- OR1S2 (olfactory receptor family 1 subfamily S member 2)
- OR6B2 (olfactory receptor family 6 subfamily B member 2)
- GNL2P1 (G protein nucleolar 2 pseudogene 1)
- PDE6H (phosphodiesterase 6H)
- OR7E89P (olfactory receptor family 7 subfamily E member 89 pseudogene)
- TULP1 (TUB like protein 1)
- OR6B3 (olfactory receptor family 6 subfamily B member 3)
- OR2T4 (olfactory receptor family 2 subfamily T member 4)
- CHRNB3 (cholinergic receptor nicotinic beta 3 subunit)
- OR10H3 (olfactory receptor family 10 subfamily H member 3)
- PDZPH1P (PDZ and pleckstrin homology domains 1, pseudogene)
- AC008427
- OR1D3P (olfactory receptor family 1 subfamily D member 3 pseudogene)
- NR2E3 (nuclear receptor subfamily 2 group E member 3)
- TRAJ49 (T cell receptor alpha joining 49)
- OR11H1 (olfactory receptor family 11 subfamily H member 1)
- RAX (retina and anterior neural fold homeobox)
- LRIT2 (leucine rich repeat, Ig-like and transmembrane domains 2)
- GOLGA2P1 (GOLGA2 pseudogene 1)
- RBP3 (retinol binding protein 3)
